Organism: Sus scrofa
Source: Gene Ontology annotations
Aspect: cellular component
Evidence codes: IEA electronic annotation

Genes annotated directly: part of, IEA (7):
ATP6V1F ATP6V1B1 ATP6V1A ATP6V1G1 ATP6V1C2 ATP6V1C1 ATP6V1B2

Further genes annotated to more specific terms (5):
A0A5G2QGM6 ATP6V1E2 ATP6V1G2 ATP6V1G3 ATP6V1H

GO term: proton-transporting V-type ATPase, V1 domain
A protein complex that forms part of a proton-transporting V-type ATPase and catalyzes ATP hydrolysis. The V1 complex consists of: (1) a globular headpiece with three alternating copies of subunits A and B that form a ring, (2) a central rotational stalk composed of single copies of subunits D and F, and (3) a peripheral stalk made of subunits C, E, G and H. Subunits A and B mediate the hydrolysis of ATP at three reaction sites associated with subunit A.
Identifier: GO:0033180
Parent terms: is a proton-transporting two-sector ATPase complex, catalytic domain; part of proton-transporting V-type ATPase complex
Child terms with annotated genes: vacuolar proton-transporting V-type ATPase, V1 domain (10)
